Gene set: PMC2810662-gb-2009-10-11-r121-S6.XLSX-Sheet4 2-SP1 SP1
Species: Homo sapiens
Database: Enrichr library Rummagene transcription factors
Study: PMC2810662
Set type: gene sets mined from supplementary tables of open-access papers
Resource: https://rummagene.com/

Genes (22):
- HOXA10 (homeobox A10)
- HOXA9 (homeobox A9)
- IRF7 (interferon regulatory factor 7)
- KLF4 (KLF transcription factor 4)
- MAFB (MAF bZIP transcription factor B)
- MYBL2 (MYB proto-oncogene like 2)
- NFATC2 (nuclear factor of activated T cells 2)
- NOTCH1 (notch receptor 1)
- PPARD (peroxisome proliferator activated receptor delta)
- PPARG (peroxisome proliferator activated receptor gamma)
- PRDM1 (PR/SET domain 1)
- RARA (retinoic acid receptor alpha)
- RARG (retinoic acid receptor gamma)
- RELA (RELA proto-oncogene, NF-kB subunit)
- RREB1 (ras responsive element binding protein 1)
- RUNX1 (RUNX family transcription factor 1)
- RXRA (retinoid X receptor alpha)
- SMAD3 (SMAD family member 3)
- SPI1 (Spi-1 proto-oncogene)
- STAT1 (signal transducer and activator of transcription 1)
- TCF3 (transcription factor 3)
- ZBTB18 (zinc finger and BTB domain containing 18)
